AT2G40260 binding targets
Arabidopsis thaliana, Plant Cistrome DAP-seq (O'Malley et al. 2016)

Family: G2like
Product: Homeodomain-like superfamily protein
GEO sample: GSM1925298
Assay: DAP-seq on native, methylated leaf genomic DNA
Peaks: 5434
Target rule: peak summit from 1,000 bp upstream to 200 bp downstream of the gene start

Genes with a peak near their start (1891):
AT3G13980, RTFL8, AT1G05925, GRF3, AT3G63320, AT1G70470, CRF8, DGD2, AT1G22010, XTH10, PRPL11, AT5G41614, AT4G21926, AT4G37220, HVA22J, AT5G41320, RABA5d, AT3G15200, SK41, AT1G12730, AT5G53048, AT3G53850, AT1G21590, AT5G03030, AT3G16200,
AT1G76520, AT4G14746, CYCD6;1, AT5G19440, AT5G40180, AT4G08028, AT3G25233, AT1G27260, AT3G61410, AT5G40830, AT1G55360, SCRL10, BON3, UGT84B1, AT3G16880, Cand2, TDF1, AT3G44220, AT2G04400, AT2G20050, AT3G18580, AT1G55770, EMB2773, AT1G21380, TRM82,
AGAL2, AT2G22620, TPPB, FBA2, COBL1, AT1G72190, SIS3, AT5G66440, CA2, RSL4, AT2G37840, SDG40, AT1G47340, SWEET2, AT1G69252, AT2G22960, RALFL2, LHCA4, AT1G12938, AT4G15053, AT3G48390, AT1G78150, AT1G64618, MIR827, AT5G67390,
FUT11, AT3G15860, LCR73, AT5G39840, AT2G29150, PPa2, AT5G44286, HST, AT4G05270, AT5G47000, AT4G37432, AT5G22160, GALS3, AT3G23530, MEF20, AT2G19440, AT3G09980, PDCB5, HMA2, AT3G52620, PEX14, AT2G29300, AT2G43450, KCS12, AT5G26731,
PHT1;5, AT3G52120, AT1G61180, pEARLI4, AT3G06150, AT1G28000, AT4G02180, AT5G03445, AT1G61540, AT3G22968, AT2G03850, AT5G20447, AT2G28620, AT4G35080, UKL2, AT3G19970, AT1G64235, AT3G23160, FLA18, PP2-B1, KAS III, AT2G18890, AT1G16430, AT5G60964, AT1G33910,
AT1G70581, AT2G41200, AT2G22400, TCP15, AT4G02170, AT5G08250, AT5G25850, LHT7, AT1G76210, AT5G49200, AT5G38310, ATHAL3B, AT5G61520, AT3G21710, AT3G17680, LBD2, AT3G58900, AT5G23170, AT3G05500, AT5G38840, BSK7, AT4G30600, AT1G12100, AT5G43455, GDPD6,
AT2G13660, AT1G01310, AT1G65810, AT2G29220, TSB2, AT3G45760, AT5G02940, RK1, AT1G75717, AT5G16800, AT1G29200, AT3G47800, AT1G27090, TPP, AT5G60260, WNK3, AT2G14110, AT4G35870, LAX2, KEA4, CYP71A26, AT2G28270, AT4G18340, AT4G27850, AT1G43020,
MC8, AT5G48650, ADT2, AT3G28820, AT3G26890, SOL1, SVR3, AT3G44006, AT3G28780, AT1G09170, scpl1, AT4G39930, SIGE, AT5G09672, UBQ3, AT4G34310, AT2G15695, AT5G52420, AT1G18900, AT1G28695, FPF1, AT4G13030, AT1G51720, MYB12, CALS5,
AT1G49960, AT5G05190, AT3G17370, ABO5, AT3G60420, AT5G18970, GRXS17, AT1G11380, AT1G61960, RGP4, HB18, AT3G54880, SAM1, SUMM2, AT5G40020, AKR4C11, NTT1, UGT84A1, SP1L3, AT4G02660, AT4G33900, AT5G23650, HCF106, AT1G52325, LBA1,
AT3G19850, AT5G45350, AT5G37473, MBD02, GSR 1, AT3G29431, AT5G32450, AT1G27690, AT1G01115, AT5G20670, AT3G44830, AT5G26290, AT3G07620, KOM, AT2G33950, CSLG2, AT3G62907, AT2G40260, PK1, AT5G34780, AT5G52270, AT1G11370, AT2G04220, CYP96A8, AT3G13403,
AT2G37435, AT5G36260, AT1G26799, PAP26, CNGC13, AT2G04925, GA20OX2, AT5G28320, GIP1, MYB57, MSD1, AT3G59830, AT1G51200, AT1G60783, MYB0, AT1G10750, AT4G18380, AT1G47410, AT4G16530, ILR2, SHA, AT3G01570, AT5G66817, AT4G17975, AT5G26990,
AT1G42470, BLH4, MIR860, AT5G59845, PPC3, PS2, MCM3, AT5G65840, AT3G17460, AT1G29520, AT5G06180, AT1G29210, TUA2, AT5G53930, AT4G12820, AT4G15980, TRM30, AT5G04840, AT1G60360, AT5G45715, AT3G45570, AT1G26976, AT1G14120, AT5G28300, CHR8,
AT2G34730, SK19, QRT3, GSTL2, AT2G11891, KOR2, CSR1, AT2G38240, AT5G57700, AT4G14368, AT1G48650, AT3G50320, AT4G19610, GDH3, AT3G17261, AT4G03290, FAR6, HAT22, AT3G22350, AT5G05640, RSL2, AT1G67540, MMD1, ATSYTF, AT5G35690,
WRKY30, AT5G62970, AT4G03450, WIH1, AGL96, AT5G53270, AT5G26720, AT2G44280, SVL4, AT4G09490, AT5G53750, AT5G67150, PAP25, SRT1, MYB99, AT1G24068, AT5G17210, AT2G32870, PNM1, TBL12, AT4G11570, ACA2, AT3G28980, CAT2, AT1G34070,
AT2G43500, AT4G35410, AT1G13195, D6PK, AT3G14560, AT1G32710, AT5G07020, AT4G29360, AT4G31110, PAP15, AT2G45120, AT5G23640, AT3G10630, AT3G24240, AT5G10760, AT1G62181, AT2G15560, CYP708A2, AT3G05000, AT5G49210, AT1G66475, AT5G64710, WRKY53, AT4G29790, FWA,
AT3G19595, AT3G01705, AT4G10540, OXA1L, AT2G37730, ENODL4, AT4G10370, TPS12, AT1G32670, CCA1, PAP19, NTMC2T4, AT1G33830, AT2G30600, AT4G15242, AT5G04020, AT1G76670, AT4G19410, AT3G27860, AT2G23142, AT5G07730, AT1G02610, AT2G39530, AT4G00600, SNL4,
GL2, AT3G15930, MCD1, CIPK23, AT4G11560, G6PD1, AT1G65830, AT5G44705, AT2G16980, AT5G65380, AT4G36520, AT2G14860, AT1G22190, AT2G23650, AT5G40050, CPK32, ARP4A, GA2OX4, AT5G26630, ERF1, TCP2, AT5G16070, AT1G06480, AT1G79290, AT4G27250,
AT3G59845, EMB3011, CEF, AT1G67470, HDG7, AT5G43450, PTM, AT1G21540, AT5G43950, AT4G37175, AT2G42700, AT3G62380, AT5G13770, WIH3, RLP55, AT1G57610, AT5G61530, AT5G18320, AT3G02450, AT1G71060, AT1G62050, AT1G56720, AT1G20460, PPCK2, AT3G07310,
AT3G25720, AT3G30320, AT1G12672, AT1G12540, AT2G27270, PAP24, AMT1;4, AT3G05540, AT1G66900, PRXCB, SPL7, AT5G47940, BBX29, ITPK1, MYB41, AT3G49307, CBP60G, SDR4, PP2CG1, NUA, ATL5, AT4G12680, AT2G19650, PDIL5-3, IPS1,
AT4G11177, AT5G42500, AT5G41380, AT5G02220, AT5G06030, AT4G32130, UGLYAH, AT2G04650, TCL2, MTPB1, TAG1, THX, AT1G51970, AT2G39640, FEI1, AT1G53025, APK2B, AT1G04501, AT1G67238, AT1G72700, AT2G01010, AT3G11370, cPT8, AT4G08670, CYP705A12,
AT4G18330, UGT84B2, AT5G33370, AT4G19430, PXY, AT2G15128, AT2G30020, RIC6, AT4G20230, MIS12, TPI, WOX4, AT1G02810, AT1G51810, HUA2, AT3G24230, AT1G18680, CDS2, GLU2, CYP707A2, CYCP4;2, DMP7, AT1G13920, ADF3, AT3G25400,
LCR12, TRM34, AT3G46380, AT1G34060, LCR58, AT1G78550, WVD2, AT1G05930, GSL04, AT3G50210, U4.2, AT3G43580, AT4G05265, PDIL5-1, AT4G36000, SYTB, AT1G16445, AT5G02550, AT2G17110, ROT3, LCR, CBL9, AT5G13200, AT1G54530, AT4G24060,
AT1G34490, AT4G14260, AT2G40230, AT4G32190, AT1G60590, AT3G25011, HYH, SKS1, AT5G48240, PP2-B8, AT1G28240, AT1G28640, AT5G16460, ATSPS4F, AT5G49870, AT3G18291, CYS1, URE, AT2G25770, TAAC, AT1G55160, AT3G45700, AT2G41190, AT1G70030, TT10,
AT1G09480, AT4G10070, DIC3, NPGR1, AT3G30460, AT5G27770, YSL2, ARV1, PAH1, AT1G01800, AT4G30040, AT4G16030, AT1G29740, AT4G18840, ZIGA4, AT2G37900, AT5G64880, AT5G60680, NIT1, AT2G44000, AT5G62570, AT2G39610, AT5G10580, AT5G06890, AT4G21500,
AT2G23060, AT2G41620, AT2G17525, AT1G35410, AT5G38314, AT5G43830, AT5G54890, MEE39, AT4G27620, AT2G31730, AT2G33520, AT4G09587, AT2G38090, AT4G17790, AT3G25013, MYB62, AT5G40790, NDPK1, SPK1, ATK4, AT1G28760, AT1G57613, NANA, NAC080, RPS11-BETA,
NUDX23, AT1G65900, MIR395f, AT1G68185, AT5G10745, AT1G79300, AT3G43148, AT1G78560, AT5G27930, SQD1, AT2G19582, HSL1, AT5G42070, AT5G48610, RPA2, PP2-B5, AT4G00350, IDD11, NPC4, GER3, AT4G30470, AT2G20721, AGO9, SR1, AT3G17030,
MAMI, AT5G04830, BPM4, AT1G23650, NIP3;1, AT2G19730, NAGS1, AT5G05365, RBL3, scpl35, NRT2.7, AT3G59300, AT2G22060, AT5G67610, AT1G36510, AT1G30800, AT2G30530, OXS2, AT4G13575, AT3G08820, MIR169f, LOS2, AT5G19025, AT5G64735, AT2G31945,
AT5G22390, AT3G44820, PME31, AT2G11271, AT1G73610, AT1G24485, AT4G39530, AT3G22030, SKP2A, ERF104, PBC1, AT1G06030, DOF2.4, LCR62, AT5G45240, RLP41, AT2G05765, ACR8, KNAT3, AT1G34320, CYCD5;1, AT5G41401, AT1G68490, AT3G46360, AT1G15240,
CRD1, AT5G58330, AT4G14270, AT5G60090, SDG20, AT5G04000, DUR3, AT3G10195, AT1G78260, AT5G14880, MIR319b, AT1G78280, AT4G14390, AT2G09795, PDE320, MIR2111a, AT4G27415, AT3G01580, AT1G09245, AT1G78400, AT1G15230, SRC2, AT5G52660, GEX1, AT4G21366,
AT1G28020, AT4G19390, FLA15, AT2G29870, AKN2, AT3G54120, COPT2, FAF2, AT5G53451, GRF11, GATA14, AT1G60913, AT4G29710, ZAT6, AT3G58300, NRAMP3, AT2G32760, MIR169g, AT5G06060, AT4G26820, AT1G22330, AT3G24715, AT5G53220, ACA.l, AT5G06670,
GUS2, AT3G53580, BCA3, MIR157a, AT5G64460, YSL1, AMT1;1, DREB2B, SDD1, AT1G50603, WOX1, MYB118, APC2, AT5G64270, AT1G66173, ATL4, AT1G15370, AT4G18950, AT3G44510, AT5G11020, DNF, AT1G30550, RHM1, AT2G42490, AT5G49215,
HSFA8, GSH1, AT3G18300, AT1G78140, AT2G39855, AT2G25360, EMB2247, WNK2, AT2G46540, PAPS2, AT5G25050, AT5G01320, AT3G62110, AT1G49032, UMAMIT35, bZIP23, UCL1, AT1G02990, AT1G08940, AT1G54890, AT5G19350, AT3G10912, GRF6, AT4G38980, AT3G59840,
AT3G10200, BGLU28, BES1, AT1G64530, AT1G68160, AT3G02700, AT5G35560, EMB3006, AT1G23460, CRF11, AT1G08310, AT5G51920, AT2G10950, PHYB, TOR1, SMC3, AT5G18470, SDG2, LHCA1, AT3G46950, AT3G22470, AT1G58280, AT1G37007, AT2G37050, AT4G24170,
AT2G03700, LCR81, AT4G05631, AT3G09960, WR3, BASL, AT2G41231, AT1G21323, AT4G19500, KCS18, AT3G14205, AT3G07180, EIF4B2, AT1G05020, PHO1, AT1G30090, AT5G51845, AT2G25480, ATSK12, AT5G54010, GB2, AT2G45610, AT2G04395, AT1G62920, AT5G37570,
AT2G16019, AT1G15120, TRFL1, bZIP42, AT3G57400, AT3G56730, AT2G43260, AT3G26922, GLN1;4, AT4G15790, AT1G46912, AT1G33900, AT2G36330, AT2G21250, ROPGEF9, AT5G25580, AT3G25610, AT2G35470, AT1G09110, NPQ1, PGSIP7, AT5G62623, AT3G06640, AT5G40810, CCOAMT,
ADA2A, MBP2, AT4G20040, CPK21, AT4G12825, AT4G36610, AT4G08151, PAT1, AT1G20130, MTM2, AT4G39190, AT5G45840, AT3G13224, HEMA1, PP2-A11, AT2G16050, AT1G77620, AT4G17990, PLC5, AT1G26970, ARFB1B, AT5G11410, RALFL6, MIR395b, TET7,
NCED9, ACO1, AT3G47200, AT2G38180, AT2G23390, AT4G13450, GDPD3, ROXY2, emb2411, TBL1, AT5G44600, ILR1, AT2G07362, RLP54, AT3G02250, AT2G33890, AT3G60980, BME3, ANNAT1, AT3G50090, AT5G19970, VAMP727, AT4G18180, PLC2, AT5G43100,
AT3G12830, AT1G79190, BPM2, AT3G44630, AT4G15563, AT1G05970, AT2G30890, AT5G09670, AT1G74330, SAR1B, XTH28, AT3G45638, BAM1, AT4G26730, RUXF, AT1G56400, MENG, AT5G39865, AT1G80940, AT1G07485, LHT2, AT1G53180, PLL3, RBL14, AT2G06500,
AT2G40270, NAC076, AT2G26270, AT1G74350, AIL7, ASN3, WRKY22, AT2G16535, AT1G62420, AT2G38450, ATMYC1, AT1G09040, FRS7, SUS3, SCRL11, AT3G28620, AT1G22460, MIR395a, AT4G31440, CBSX3, CLA1, AT1G52190, AT2G16250, WRKY33, AT5G37670,
AT3G04760, AT1G14780, AT2G25305, HD2B, AT5G54100, AT2G04235, AT1G28030, AT5G13230, AT5G11570, NAC048, FTRA2, DHS1, AT5G16130, AT5G64816, AT4G22235, AT1G05140, TBL23, AT1G08670, KNAT1, NOXY2, AT1G57760, SHA1, AT5G66890, AT1G70944, ELF8,
AT5G16610, AT3G30840, AT4G38900, AT1G66000, ATLIG4, SBT3.3, AT2G22155, AT4G11100, HBP5, RD19, AT2G38480, AT1G06515, AT1G06020, BRG1, AT4G14385, AT3G04050, AT5G49800, EXO70H2, AT1G80530, AT4G23820, BETA-UP, SAL2, AT3G45673, BBX13, AOC1,
AT4G14165, GSO1, LNG1, DMC1, AT5G56790, NRAMP2, AT4G25780, YSL7, AT4G10010, PP2C74, AT4G12065, LACS4, ARPC4, MYB63, FAR4, UBC33, WRKY29, AT5G44973, AT1G26580, PTI1-4, AT5G46580, AT2G03690, AT1G54880, AT3G15111, NF-YB10,
AT4G23000, AT2G19572, EXPA7, AT1G72350, MES17, AT2G28755, AT3G07830, AT1G22470, AT5G11412, AT3G05936, AT5G22890, VLN2, TTL, AT4G39970, AT4G09100, SBPASE, VPS9B, AT1G72960, AT4G01703, AT1G26380, AT2G16020, AT3G14670, AT1G69526, GILP, AT3G53342,
BRL2, BG_PPAP, SCRL27, AT1G49010, CSLC12, PHS2, AT1G67460, AT2G20723, AT1G61770, AT4G23740, AT1G75810, AT5G25240, AT3G53550, AT4G28140, IMS2, AT5G47700, AT1G12660, AT2G39260, AT2G14830, GPX1, Phox1, MGD2, AT5G58950, PRA1.F4, AT3G51110,
AT4G30260, AT5G11620, AT2G41905, AT5G03250, YLMG2, NAC003, AT3G20530, MCA2, AT3G58110, AT2G45126, UGT71B5, SUV2, AT4G10510, AT3G51340, BMY3, AT3G28155, NLP7, AT3G44210, AT3G57157, AT4G08380, AT2G16835, AT2G40820, ATX1, IBR5, AT3G55795,
SYTC, AT2G37930, AT1G17147, AT1G54095, bZIP1, AT1G10020, SEC5A, TCP11, GID1A, AT2G29810, AT2G33550, AT1G43260, AT1G67600, EDA39, PGR5-LIKE A, ACR4, AT1G05960, AT1G60370, AT5G60270, AT3G45490, RR16, AT1G12064, AT4G29390, AT4G34950, AT5G44283,
AT5G50780, IQD23, QQS, AT1G17744, PIRL7, CNX2, AT5G26670, AT5G42740, RLP35, AT5G60963, AT4G18320, MIR395e, AT3G05050, ARFA1F, AT5G09710, SHL1, AT5G15080, TRA2, AT1G08845, PAC1, AT2G44210, ATRBP45C, AT3G13404, AT2G39600, AT2G35859,
QS, AT1G64590, AT2G18940, CRK, AT1G72160, PGDH, UBP6, sks3, FMO GS-OX5, UGT71C2, SK2, SAUL1, AT1G04555, ATH9, AT5G41510, AT4G24200, PUB4, PSD2, KUP3, AT1G12600, AT5G48660, WRKY12, AT1G20770, LBD35, AT5G39390,
ACS8, AT4G30830, ATFP8, GSL12, CPK15, AT2G35080, emb1997, MYB80, AT3G09032, AT3G45660, AT4G02310, AT3G28430, AT5G03440, AT3G28925, SUN2, AT5G09711, CYP77A6, AT3G07710, LGT5, AT5G51730, AT1G15770, SEC, AT3G11150, AT1G34095, MC7,
NAP57, AT2G29040, RPA, AT5G44582, MAPKKK14, AT1G05330, PLDP2, AT2G20410, AT5G67265, AT3G49140, AT5G50150, AT5G46040, PRS2, AT1G78800, AT2G35090, AT1G15790, ARAB-1, AT4G13230, EIP9, MIR781a, AT3G22142, WIP1, AT1G28510, AT3G26760, AT2G19385,
RR23, AT4G22000, AT4G24590, FTSH8, AT5G17130, AT1G13605, AT1G10000, AT1G57690, AT2G04230, RAD52-2, bHLH34, CalS7, AT5G10570, LOG8, AT1G15030, AT1G03106, SNRK2.10, AT3G21980, CPK34, AT4G27590, AT2G46050, SRO4, NAGS2, MAP1A, AT4G22730,
DGK1, AT1G29120, FAH2, AT4G16380, AT5G55690, LCR30, AT3G45500, AT1G20640, AT5G19090, CYP76C7, G6PD5, AT3G17380, AT5G64870, AT5G46680, TT1, IAA16, AT3G06200, RUP2, APR2, SPX3, AT2G26860, NRT2.2, AT1G26170, EXPA15, NF-YA7,
AT4G16630, AT1G70050, MGT9, AT1G23140, AT4G29370, AT1G30750, ADC2, AT5G63120, AT5G17200, AT3G29791, AT2G35480, AT3G26350, AT1G12423, AT2G22821, AT5G17140, AT5G03795, AT2G31090, MTR4, SRG3, AT1G75200, AT4G15670, AT5G54660, AT1G59740, MED32, AT1G78410,
AT5G20950, AT3G59910, AT5G35195, AT5G46080, AT3G08680, AT4G22830, ZW18, MAP65-1, AT4G11750, AT3G13223, AT3G49820, AT4G30240, AT5G63130, GLR1.3, AT5G25970, AT1G35365, LCR37, AT5G16110, AT4G16060, AT3G48060, SPX1, HMA3, VAMP724, AT4G06688, AT1G30640,
HSD6, AT2G03505, AT3G59800, HPT1, AT1G80930, MYB115, AT3G09035, AT4G30130, WRKY39, WRKY31, AAP8, AT1G65720, AT2G46460, RPA1A, AT5G57580, AT4G08780, AT3G46904, AT5G40060, HTA7, AT5G19420, AT1G16510, AT4G15990, LDL1, SGP1, SCPL43,
AT2G46040, AT3G27870, AT2G26450, AT2G42690, ARG1, AT3G49790, AT4G28290, AT1G08900, AT2G05540, AT3G10040, AT2G39650, AT4G10603, ZIP9, DGK4, UBC23, NSL1, AT4G25620, AT3G46390, AT3G22970, AT4G22750, ACT4, CUL3B, AT4G15660, AT4G08260, FRO2,
AT2G16040, SCAR4, AT5G48270, AT4G32950, AT1G26460, MIR169a, FUM1, AT5G12010, CYP71B28, CLE11, NRT1.5, TBL16, FUT6, ESK1, TBL37, HIT3, AT1G73530, STIPL1, AOP1, RABG3c, AT3G15870, AT1G55760, AT1G34440, AT5G61100, FMO1,
AT3G58720, AT1G17940, AT5G37667, AT2G20100, AT5G43175, AT5G41780, AT3G61790, AT2G33205, AT2G29590, ERD5, AT3G18620, AT2G23300, AT5G40970, AT5G37540, AT5G62730, CYP72A9, BAP2, PTEN1, TBL4, AT4G22120, GDU6, MIR399a, AT1G15015, AT3G14390, AT4G15940,
XYLT, AT2G22460, AT4G11985, UMAMIT11, AT1G76830, AT4G13992, AT3G24710, AT1G75210, PFA-DSP4, AT4G01328, AT1G69680, AT2G01023, UGP1, SOB5, AT3G18170, ATM1, MIR166d, SHT, AT1G02952, AT5G38640, WRKY64, CYP71B25, AT3G01513, AT2G05260, AT5G50100,
TIC, AT1G55220, AT3G44171, CNGC19, EDM2, AT2G04020, ABIL3, AT1G01305, AT5G55560, LCR75, AT5G22020, AT4G00893, GPX6, AT1G43330, UCN, CTEXP, EIF4B1, AT4G33960, AT5G61260, AT2G20270, AT5G64572, AT5G06440, AT2G45412, AT1G66780, AT1G57906,
ENODL5, GDCH, CHL-CPN10, NAC004, AT1G63750, AT5G59360, AT3G04440, AT2G40095, AT1G25550, RHA1A, AT3G48820, AT3G22040, AT1G61260, MYB28, AT3G13820, AT3G06962, AT3G03400, CYP78A10, AT4G27585, AT1G31910, YKT61, AT2G25697, AT5G24320, AT1G16760, AT3G17230,
MYB31, AT1G49380, HINT3, AT5G17340, AT5G16740, AT1G17300, AT1G68670, AGP41, AT2G24205, AT5G26840, AT4G32000, PAP11, MYB97, RFL1, AT4G13500, SVL3, AT1G27008, AMP1, ELC-Like, AT5G56075, ARF17, LYM3, rps15ab, ABCG30, AT1G19715,
DA1, AT5G57000, E2F1, AT3G25290, CPSF100, AT1G78310, AT4G29950, THO2, ATLP-1, AT4G35270, AT2G26690, E1 ALPHA, RTFL12, AT5G49448, AT5G40700, PPX1, SULTR3;2, AT2G41835, AT1G30250, AT1G02110, AT1G36095, ACX3, GRF9, AT4G40080, LCR17,
AT4G10450, AT1G34770, AT5G10620, AT2G27480, RGE1, AT3G04732, AT1G72170, AT2G38465, AT5G06400, AT1G48745, AT5G18220, AT1G22600, AT1G30880, AT5G22070, MIR822, GolS3, AT4G29890, AT3G10910, AT2G04690, AT4G22517, PUB26, BBX12, AGL26, AT1G05990, AT2G27320,
VSR2, AT5G50760, AT4G32700, AT2G39790, AT5G45650, CAT3, AT5G55125, PANK2, AT1G33020, AT5G35475, AT3G55735, AT3G58290, SAR1, AT3G29152, CYP82C3, AT5G44830, AT2G17930, SCL5, AT2G22030, AT5G23908, AT4G25770, AT5G19430, COP9, AT5G43460, VSP2,
AT1G65990, CLPR4, AT5G02950, SYCO ARATH, U2AF35B, ZIP2, AT5G22720, AT2G36792, AT1G32530, AT5G28720, CYC1BAT, AT1G73900, AT2G05760, PEPC1, AT4G39170, RLK1, AT2G19080, APK2A, AT1G14210, AT3G07185, MYB32, AT3G04250, NIT3, UGT84A3, UMAMIT43-psi,
RING1A, AT4G31615, NET1B, AT3G25240, SPL12, AT1G60340, AT3G53740, AT1G11765, AT5G56325, AT2G40390, TBL30, AT3G13610, ETP1, AT4G29400, VAMP728, CRF1, AT3G13277, AT1G63100, AT1G45248, AT5G38390, MUB5, AT4G37170, AT3G54730, AT5G40960, TLP11,
HCF109, DOF2, PAP10, AT4G01455, AT3G03700, AT4G10080, CYCB2;1, AT1G21010, AT4G18280, AT3G41761, BSK5, AT1G65780, AT1G26450, PIP2;8, PI4K GAMMA 7, AT2G41710, AT5G64160, AT3G46800, FD, MIR157c, BAS1, AT3G47660, AT5G41774, AT5G33300, NF-YB5,
Cand3, AT2G20590, AT1G35183, AT1G73890, RIPK, AT4G04460, PEPR2, MIR778, CPN20, LSM6A, AT5G40270, RR24, LPPepsilon2, AT5G28960, AT5G48790, AT4G17483, RGXT1, AT4G13970, GSTL1, AT1G49520, AT3G54040, AT1G21320, PHT1;4, AT5G47710, PPa3,
AT3G22050, AT3G09505, ARO3, AT5G48640, ATG3, AT1G52330, AT5G46230, ABCG4, AT5G46871, OPT1, AT4G39925, LHT1, G3Pp2, AT1G09935, AT4G37250, PHT1;6, AT1G48230, EDD1, AT2G46455, AT2G41550, AT2G18670, AT2G18330, AT3G54580, AT1G70480, DUT1,
AT4G08360, AT3G46690, KT5, AT5G35430, TOZ, SPX2, AT2G23520, AT2G01820, EEL, AT3G21600, AT5G62890, PAP5, AT3G01572, AT2G17940, AT2G40925, AT4G22630, AT1G20380, AT4G12500, AT5G53045, AT3G49840, AT3G46840, ELF4-L2, AT1G65190, GLIP6, IDL4,
AT5G35695, PTP1, AT2G26190, GLX2-5, AT5G50460, RHD4, AT2G26800, AT3G24000, AT3G08990, AT5G05910, AT5G48657, AT2G18240, TRFL10, AT5G42610, Phox3, AT4G21060, UMAMIT31, ZIP8, NUC-L2, AT4G14548, AT2G32140, AT4G39360, AT1G55700, CaS, AT1G26710,
AT5G16470, AT3G10250, AT5G23910, AT3G58390, IWS1, AT1G51340, AT3G25790, AT2G32020, MC3, THO1, EDA30, AT4G18310, AGL83, SYP41, AT5G18490, AT2G20722, AT2G18150, AT2G35360, SPL14, AT2G16225, AT5G01542, AT1G49230, AT3G62580, AT1G76840, AT1G26130,
iPGAM1, TDT, LBD10, AT5G64820, AT1G75460, MPK3, AT4G31270, AT1G74730, YUC1, SDN2, SLY2, AT4G31290, AT4G18596, AT1G50000, AT5G27230, SQE2, AT1G26320, AT3G46680, AT1G48390, DRD1, SRP3, FLP1, GIL1, AT5G51310, AT4G01330,
AT2G39950, CLPR1, AT3G61118, AT5G10390, AT5G42360, TOPII, AT4G31130, AT3G51120, AT5G41110, AT1G02210, AT5G05570, ABCI11, AT5G39471, AT1G55230, CCR1, CER9, AT4G33770, GGT2, AT1G65710, AT3G47170, EMB2753, AT3G32904, AT3G50570, ARFB1A, AT5G10740,
AT4G15690, AT5G03370, AT3G11740, SCPL51, AT1G14330, LACS9, AT5G06740, AT1G23500, WRI1, AT1G58025, QSOX1, OTP82, AT3G59890, AT3G04180, AT3G13700, AT3G21390
